hormone activity
Homo sapiens, Harmonizome dataset GO Molecular Function Annotations 2023

The action characteristic of a hormone, any substance formed in very small amounts in one specialized organ or group of cells and carried (sometimes in the bloodstream) to another organ or group of cells in the same organism, upon which it has a specific regulatory action. The term was originally applied to agents with a stimulatory physiological action in vertebrate animals (as opposed to a chalone, which has a depressant action). Usage is now extended to regulatory compounds in lower animals and plants, and to synthetic substances having comparable effects; all bind receptors and trigger some biological process. (Gene Ontology, GO_0005179)

Link: http://amigo.geneontology.org/amigo/term/GO:0005179
Set type: molecular function
Association: gene-molecular function associations from curated gene annotations
Measurement: association by literature curation

Genes (75):
EDN2, PENK, NPFF, GUCA2A, TRH, INSL6, NPPC, PRL, CGB1, ADCYAP1, GHRH, LEP, ERFE, GRP, GNRH1, CORT, ADIPOQ, VIP, GH1, CCK, NPY, PTH, PNOC, CSH2, AMH,
METRN, PPY, GHRL, GAL, PTHLH, UCN, NPPA, FLNB, REG3A, GCG, APLN, METRNL, CALCB, INHA, CCL25, CHGB, POMC, FSHB, AVP, PYY3, GH2, CSHL1, AGT, NPPB, APELA,
INS, EDN1, INHBA, PRLH, GAST, CSH1, ASIP, VGF, CGB2, HCRT, SST, PYY, AGRP, SPX, QRFP, C1QTNF12, CGA, CRH, KNG1, NMB, IGF1, OXT, BMP10, INHBB, EDN3
